lumbosacral plexus
Mus musculus, Alliance of Genome Resources curated wild-type expression

Identifier: EMAPA:17587
Parent terms: is a spinal nerve plexus
Child terms with annotated genes: sciatic nerve (238)
Aspect: anatomical structure

Genes expressed here (11):
- Nefm (neurofilament, medium polypeptide): (TS21, immunohistochemistry) PMID:9409668
- Dnajb5 (DnaJ heat shock protein family (Hsp40) member B5): (TS23, RNA in situ) PMID:21267068
- Cntn2 (contactin 2): (TS24, immunohistochemistry) PMID:8089271
- Ntmt1 (N-terminal Xaa-Pro-Lys N-methyltransferase 1): (TS21, RNA in situ) PMID:39349721; (TS20, RNA in situ) PMID:39349721
- Nrip3 (nuclear receptor interacting protein 3): (TS23, RNA in situ) PMID:21267068
- Opcml (opioid binding protein/cell adhesion molecule-like): (TS21, RNA in situ) PMID:39349721; (TS20, RNA in situ) PMID:39349721
- Plekha4 (pleckstrin homology domain containing A4): (TS23, RNA in situ) PMID:21267068
- Ret (ret proto-oncogene): (TS21, RNA in situ) PMID:12759189
- Ntmt2 (N-terminal Xaa-Pro-Lys N-methyltransferase 2): (TS21, RNA in situ) PMID:39349721; (TS20, RNA in situ) PMID:39349721
- Negr1 (neuronal growth regulator 1): (TS21, RNA in situ) PMID:39349721; (TS20, RNA in situ) PMID:39349721
- Mpz (myelin protein zero): (TS23, RNA in situ) PMID:21267068

Further genes annotated to more specific terms (235):
Cxcl12, Fzd4, Cdk9, Pou3f1, Ube2j1, Tcf12, Lef1, Wtip, Yy1, Fscn1, Scn1a, Tsg101, Tnnc2, Fzd8, Coro1a, Fabp3, Gan, Ighmbp2, Nrg1, Egfr, Ikzf5, Snph, Klf9, Nudt14, Hacl1,
Rdx, Sparc, Stam, Casq1, Fig4, Ypel3, Gfap, Esrra, Plcb3, Mtmr2, Cdh11, Akt1, Vps39, Mapk8, Gpr20, Gja10, Nin, Adgrg6, Thbs1, Erbb3, Lats2, Gjc3, Vti1a, Prelp, Mmp17,
Inf2, Cdc42, Cox15, Lum, Mbp, Nxn, Syne3, Slc39a7, Kcna1, Dag1, Tpt1, Scn2a, Gsk3b, Pygo2, Cntf, Tmem184b, Sptbn1, Dbn1, Rabl6, Metrn, Thbd, Lif, Sostdc1, Psen1, Rgs5,
Fyn, Col28a1, Prss12, Plp1, Dmp1, Adamts15, Fnta, Pak1, Celsr2, Ctdspl, Lama2, Thy1, Slc16a7, Wnt2b, Sema6c, Pfkfb4, Lamc1, Nefh, Acvr1, L1cam, Chst3, Fzd1, Adamts5, Caskin2, Kifc2,
Fth1, Stmn1, Rgs4, Acvrl1, Scn8a, Dpm3, Rhoa, Cfap276, Eps15, Mettl28, Mid1ip1, Scn3a, S100b, Cyth1, Rac1, Cntnap1, Notch3, Tfap2a, Erf, Vwa1, Antkmt, Pak2, Sox10, Rnf10, Ntrk2,
Casp12, Ap4e1, Id3, Sema5a, Grik5, Il6ra, Morc2a, Ddit3, Ptch2, Axl, Nefl, Micos13, Plin4, Gjc1, Phpt1, Foxk2, Spock1, Lama4, Adra2a, Arih2, Adgre5, Tubb3, Cacnb2, Tuba4a, Ryr1,
Bdnf, Prx, Hgs, Slc16a3, Cntnap2, Erbb2, Mpzl1, Pak6, Fndc3b, Slc9a6, Med12l, Col6a2, Zhx3, Ppm1f, Actg1, Inpp5e, Capn7, Nfasc, Mapkapk2, Akr1b1, Eno2, Calca, Id2, H3f3b, Cilk1,
Gkn1, Tgfbr1, Ppp1r12a, Il33, Dctn2, Zzef1, Atp8a1, B3galt2, Megf9, Psmf1, Atp2a1, Pak4, Id4, Adgrb2, Cd248, Ch25h, Ctdp1, Synm, Ppm1g, Casc3, Arf6, Mat2a, Cdkn1a, Galnt17, Lmbr1l,
Chl1, Grk5, Id1, Arf1, Pax3, Cd9, Ranbp2, Afap1l2, Gnpda2, Lrrc8a, Lpar3, Prph, Lama1, Dock7, Bacc1, Fzd2, Jun, Emp3, Egr2, Pak3, Slc16a1, Nfatc4, Iws1, Sbf2, Pak5,
Hspb3, Cyren, Tfap2c, Adipor2, Thbs4, Med12, Ube3c, Ndrg1, Uchl1, Prkcq
